Organism: Homo sapiens
Source: DSigDB
Evidence: approved drug, PubChem bioassay activity

Targets (10):
- GRIN1 (glutamate ionotropic receptor NMDA type subunit 1)
- GRIN2A (glutamate ionotropic receptor NMDA type subunit 2A)
- GRIN2B (glutamate ionotropic receptor NMDA type subunit 2B)
- GRIN2C (glutamate ionotropic receptor NMDA type subunit 2C)
- GRIN2D (glutamate ionotropic receptor NMDA type subunit 2D)
- GRIN3A (glutamate ionotropic receptor NMDA type subunit 3A)
- GRIN3B (glutamate ionotropic receptor NMDA type subunit 3B)
- TNNC1 (troponin C1, slow skeletal and cardiac type)
- TNNI3 (troponin I3, cardiac type)
- TNNT2 (troponin T2, cardiac type)

Compound: MEMANTINE HYDROCHLORIDE
